Organism: Homo sapiens
Source: MSigDB 2026.2.Hs, Human Phenotype Ontology

Members (135):
BCL10 GLB1 TGM1 ALOX12B STAG1 F13A1 IGF1 RNF31 DLK1 PGAP3 TLK2 GJB2 DDX6 WNT3 IL6ST GATA6 ZNF699 MYH7 FGFR3 TWIST2 NOTCH3 NLRP7 MED16 COL3A1 KCNQ1OT1
PACS1 SMARCAD1 QRICH1 CLPB CFH PLAGL1 POR ATP6V1B2 MUSK PIGW SDR9C7 IGF2 RBCK1 MCTP2 DPYSL5 SPECC1L KIT CHEK2 SPTBN1 HELLPAR PLAG1 MDM2 STOX1 MTHFS FOXF1
TOP6BL NEXN DPF2 PIGO HMGA2 TRPV3 ARID2 CORIN RAC2 SULT2B1 TP63 FERMT1 MKS1 G6PC3 LBR ASPRV1 SPINK5 MYD88 FCGR3B CCDC22 KCNQ1 HNRNPK F13B PIGY NIPAL4
HYMAI TBC1D24 PAK2 WT1 FLT1 F7 FANCF STK11 PPP2R5C ITGB2 ALOXE3 LORICRIN PGAP2 FANCB SMARCD2 SLC30A9 HSPG2 ARPC5 NRAS ZMPSTE24 HOXD13 SERPINE1 PHGDH MEG3 CAPRIN1
ABCA12 TRAF7 TAPT1 PIGV KHDC3L GNB2 GJA1 THSD1 KRT1 CFI ADGRG6 C1QC PIGL OTULIN LMNA VPS35L LIPN CYP4F22 WASHC5 CD46 TP53 MEI1 HPS6 SCARF2 GLE1
POMP RTL1 MAX CACNA1C KANK2 SKIC3 CDKN2A FAT4 UGGT1 CDKN1C

Gene list: HP_ABNORMALITIES_OF_PLACENTA_OR_UMBILICAL_CORD
Abnormalities of placenta or umbilical cord. An abnormality of the placenta (the organ that connects the developing fetus to the uterine wall) or of the umbilical cord (the cord that connects the fetus to the placenta). [https://orcid.org/0000-0002-0736-9199]
Exact source: HP:0001194
